Organism: Homo sapiens
Source: ChEA3 tissue library, lung
Content: genes co-expressed with the factor in samples of this tissue

Co-expressed genes (300):
BTBD7P1, RP11-44M6.3, RP11-38O23.4, SHOX, RP4-569D19.5, PLCE1, TPH1, DNASE1, GDPGP1, ZNG1C, NDUFV3, STRIP2, EFNA5, RPSAP48, RNF168, HEPACAM, CACNA1D, LRRC69, NEUROD2, S1PR2, GMFB, ZNF302, BMPR1B, FAM184B, OXA1L,
NCALD, ZNF26, USP8, CEBPZOS, BTBD9, ATAD3C, PARD6B, SPG7, GON4L, HNRNPA1P54, RIPOR2, LMOD3, ME2, PLEKHA3, TNFSF13B, NPM1P40, MAFF, PRRG3, PSG2, ZNF121, PPARA, CNNM2, SLITRK4, IDH2, RAB12,
KCNJ2, SOX11, DNMT3A, MORC2, RP11-325O24.5, PCDHGA10, PDE11A, RRP15, TTC28, KCNJ15, SINHCAFP3, WIPF2, NEUROD1, ZBTB20, GJD2, LCMT2, FBXL18, KCNJ3, DPPA4, ZNF333, TRIM72, ZNF268, RPS6KA6, STARD9, TNRC6B,
ZNF546, YIPF4, CD47, PCDH9, LRAT, FOXP1, GOLM2, PCNX2, RNF24, CXCL14, AMFR, ZNF652, ZNF483, GPM6A, GPM6B, LLNLF-187D8.1, TRIM41, KIN, KLLN, SULT1A1, SCUBE1, SCYL3, LRRC37A, EFR3B, PGBD4,
PPM1K, RP5-994D16.11, INTS6, CACNA1A, ARID3A, TTC39C, KAT7, SPATA17, MOGAT3, PCDHB1, BCDIN3D, GPLD1, ACVR2B, DCUN1D3, FBXL17, CNR2, SUZ12P1, ZNF570, ACVR2A, PPM1N, SLC30A7, ZNF527, KLHL30, RSKR, AC000367.1,
MARVELD3, GSG1L, RP11-334E6.2, ZNF70, ZNF891, SLC4A1, BICC1, SDC3, TNFRSF13C, GPALPP1, DPP6, RP11-113I24.1, ZNF320, OSBPL6, RBM22P2, NR6A1, PIAS2, KANK1, SLC2A4, AP3B2, FAM124A, ZNF419, MTHFD2P1, KIAA1210, CYCSP35,
HMGN1P14, NEGR1, ZDHHC15, TRPM4, AP1M1, RP11-93O17.2, NTNG1, SRSF6, U2AF1L4, GUSBP9, PRCP, AMER3, RAD54L2, NHLRC2, ZNF280B, ZNF100, CNKSR2, PDGFA, PAN3, YY1P1, GPATCH2, SYT14, FADS3, SLC25A45, RREB1,
CADPS, ANKS1B, FAM110B, ZSWIM1, AC255361.1, GPR17, TIPE1, NABP1, MYOG, GPR82, GPR85, FAM234B, DR1, ENPP1, ZNF506, SLC17A8, SLC60A2P1, ERCC4, SSH1, RSRC1, MAVS, RP11-484L7.1, PRRT2, ADNP, TIMM50,
EMX2, LRRC4C, CRPPA, ICA1L, ZNF578, TOX4, PTGIR, MYH7B, FGF8, METTL2A, FBXL20, DAAM1, LPIN3, GRM3, ZNF426, FLVCR1, GRIN2A, PER2, AC006509.7, TIAL1, C10orf67, SLC13A5, ARIH1, STXBP4, RP11-43P5.1,
FGF23, PAQR8, USP49, SLC26A4, RP11-111M22.2, RBM23, NOX4, AC091493.1, RP11-451G4.2, WIPF3, KCNMB1, FGF18, MED28, GPR35, PPIL6, APOOL, CICP27, PDZD8, MYO9A, RP11-503N18.5, SLC3A1, ZC3H8, USF1, ARHGAP44, CACNA1C,
KIAA0930, RNASEH2B, MDM4, PDZD7, FBXO48, CELF4, ACSF3, PCDHGB6, MDGA2, UBTFL9, TRIM38, AGO3, BAP1, LDB3, FMR1, ABHD18, COMMD4, HYCC1, CPEB1, SHROOM1, ZNG1E, FEM1A, NAALADL2, SFI1, CHST12,
MIA2, RAB2B, STAG2, KXD1, SKIL, MARVELD2, C3orf70, TCEANC2, RAD52, RP11-98J23.1, DENND4A, SLC35E3, DAW1, SRGAP1, MS4A2, SLITRK5, WASF2, METTL16, KCNC4, MIX23, SERAC1, PRKN, RPGRIP1, PAX5, CCNC

Transcription factor: ZNF397 (zinc finger protein 397)
